Relations of Homo sapiens AP1S2 in curated interaction databases, through Pathway Commons

AP1S2 interacts with AAGAB (IntAct/BioGRID) [PMID 26186194, 28514442, 33961781]; ABCG1 (IntAct/BioGRID) [PMID 26496610]; AFTPH (IntAct/BioGRID) [PMID 26496610, 28514442, 33961781]; AP1AR (IntAct/BioGRID) [PMID 26496610, 28514442, 33961781]; AP1B1 (IntAct/BioGRID) [PMID 22939629, 26344197, 26496610, 28514442, 33961781]; AP1G1 (IntAct/BioGRID/HPRD) [PMID 9733768, 22939629, 25416956, 26344197, 26496610, 28514442 and 2 more]; AP1G2 (IntAct/BioGRID/HPRD) [PMID 9733768, 26496610, 28514442, 33961781]; AP1M1 (IntAct/BioGRID) [PMID 22939629, 26344197, 26496610, 28514442, 33961781, 35831314]; AP1M2 (IntAct/BioGRID) [PMID 26186194, 28514442, 33961781]; AP1S1 (IntAct/BioGRID) [PMID 17353931, 35831314]; AP2B1 (IntAct/BioGRID) [PMID 26344197, 26496610, 28514442, 33961781]; AP2M1 (IntAct/BioGRID) [PMID 26186194, 28514442, 33961781]; ATG9A (BioGRID) [PMID 34369648]; CAV3 (IntAct/BioGRID) [PMID 28514442, 33961781]; CCM2 (IntAct/BioGRID) [PMID 28514442, 33961781]; CLINT1 (IntAct/BioGRID) [PMID 26496610, 28514442, 33961781]; CLTA (IntAct/BioGRID) [PMID 26496610]; COMT (BioGRID) [PMID 33961781]; CORT (IntAct/BioGRID) [PMID 28514442]; CPS1 (IntAct/BioGRID) [PMID 26496610]; DCAF13 (BioGRID) [PMID 29499938]; DLD (IntAct/BioGRID) [PMID 29128334]; EGFR (BioGRID) [PMID 24797263]; ELAVL1 (BioGRID) [PMID 19322201]; FTH1 (BioGRID) [PMID 31536960].
AP1S2 interacts with GGCX (IntAct/BioGRID) [PMID 26496610]; H3C13 (BioGRID) [PMID 17704213]; H3C14 (BioGRID) [PMID 17704213]; H3C15 (BioGRID) [PMID 17704213]; HADHA (BioGRID) [PMID 31536960]; HEATR5B (IntAct/BioGRID) [PMID 26496610, 28514442, 33961781]; HEXIM1 (BioGRID) [PMID 29845934]; MAB21L2 (IntAct/BioGRID) [PMID 32296183]; MAPT (IntAct) [PMID 35063084]; N4BP2L2 (HPRD) [PMID 12215646]; NBEAL1 (IntAct/BioGRID) [PMID 26496610]; NOP58 (IntAct/BioGRID) [PMID 26496610]; NUDT3 (IntAct/BioGRID) [PMID 26496610]; PI4K2A (BioGRID) [PMID 33961781]; POTEB3 (IntAct/BioGRID) [PMID 28514442]; POTEG (BioGRID) [PMID 33961781]; PPP6R2 (IntAct/BioGRID) [PMID 28514442, 33961781]; PRDX3 (BioGRID) [PMID 31536960]; PRKN (BioGRID) [PMID 35256949]; RNF13 (IntAct/BioGRID) [PMID 28514442, 33961781]; SEC13 (IntAct/BioGRID) [PMID 26496610]; SLC43A3 (IntAct/BioGRID) [PMID 26496610]; SPATA33 (BioGRID) [PMID 33961781]; STX8 (IntAct/BioGRID) [PMID 28514442, 33961781]; SYNRG (IntAct/BioGRID) [PMID 26496610, 28514442, 33961781].
AP1S2 interacts with TIMM29 (IntAct/BioGRID) [PMID 26496610]; TNS2 (IntAct/BioGRID) [PMID 25814554]; TRIM28 (BioGRID) [PMID 29955894]; TRIM67 (BioGRID) [PMID 36215168]; UBE2M (IntAct/BioGRID) [PMID 26496610]; VTI1B (IntAct/BioGRID) [PMID 28514442, 33961781]; XPO1 (BioGRID) [PMID 26673895].
AP1S2 is in a complex with AP1AR (CORUM) [PMID 15775984]; AP1B1 (IntAct/CORUM) [PMID 9733768, 10611976, 14681455, 15775984, 17186471, 23247405 and 1 more]; AP1G1 (IntAct/CORUM) [PMID 9733768, 10611976, 14681455, 15775984, 17186471, 23247405 and 1 more]; AP1G2 (CORUM) [PMID 9733768, 15775984]; AP1M1 (IntAct/CORUM) [PMID 9733768, 10611976, 14681455, 15775984, 17186471, 23247405 and 1 more]; AP1M2 (CORUM) [PMID 9733768, 15775984]; AP1S1 (CORUM) [PMID 9733768, 15775984]; AP1S3 (CORUM) [PMID 9733768, 15775984].